# behavioral defense response (GO:0002209)

Organism: Mus musculus
Source: miEAA, GO Annotations indirect mature

microRNAs (9):
- mmu-miR-590-3p
- mmu-miR-20a-5p
- mmu-miR-17-5p
- mmu-miR-344e-3p
- mmu-miR-344d-3p
- mmu-miR-26a-5p
- mmu-miR-223-3p
- mmu-miR-132-3p
- mmu-miR-410-3p
